int1DL
Caenorhabditis elegans, WormBase anatomy annotations

Intestinal cell

Identifier: WBbt:0004361
Parent terms: is a intestinal cell

Genes expressed here (15):
- clec-4 (C-type LECtin): WBPaper00061236
- clec-42 (Deleted in malignant brain tumors 1 protein-like): WBPaper00061236
- clec-43 (CUB domain-containing protein): WBPaper00061236
- cpr-1 (Gut-specific cysteine proteinase): WBPaper00003232
- elt-2 (Transcription factor elt-2): WBPaper00003129
- F53H8.3 (Major facilitator superfamily (MFS) profile domain-containing protein): WBPaper00005281
- gly-14 (Alpha-1,3-mannosyl-glycoprotein 2-beta-N-acetylglucosaminyltransferase): WBPaper00003352
- hcp-3 (Histone H3-like centromeric protein hcp-3): uncertain, WBPaper00005281
- K04F10.2 (Protein KATNIP homolog): WBPaper00049039
- mir-240 (ncRNA): WBPaper00041724
- mir-786 (ncRNA): WBPaper00041724
- nhr-178 (Nuclear Hormone Receptor family): WBPaper00036254
- nhr-79 (Nuclear hormone receptor family member nhr-79;Nuclear receptor domain-containing protein): WBPaper00005281
- rpl-5 (Large ribosomal subunit protein uL18): WBPaper00005281
- srh-2 (G protein-coupled receptor;Serpentine Receptor, class H): WBPaper00002197
